USP49 (Homo sapiens): relations recorded in MSigDB transcription factor motif sets

USP49 has its expression controlled by E2F1; FOXO4; GTF3A; HAND1; LEF1; MYOD1; REPIN1; TFAP2A; TFAP2C; TFDP1; VDR; ZIC1.